GO term: stereocilium tip
Species: Rattus norvegicus
Database: Gene Ontology annotations
Description: A distinct compartment at the tip of a stereocilium, distal to the site of attachment to the apical cell surface. It consists of a dense matrix bridging the barbed ends of the stereocilium actin filaments with the overlying plasma membrane, is dynamic compared to the shaft, and is required for stereocilium elongation.
Identifier: GO:0032426
Parent terms: is a cellular anatomical structure; part of stereocilium
Aspect: cellular component
Evidence codes: IBA biological aspect of ancestor; IDA direct assay; IEA electronic annotation; ISO sequence orthology; ISS sequence or structural similarity

Genes annotated directly (12):
- Pdzd7 (PDZ domain containing 7): is active in, IBA
- Coro1a (coronin 1A): is active in, ISO
- Morn4 (MORN repeat containing 4): is active in, ISO | located in, ISS; ISO
- Espnl (espin-like): is active in, IBA; ISO | located in, IEA; ISO
- Homer2 (homer scaffold protein 2): located in, ISS; ISO
- Ceacam16 (CEA cell adhesion molecule 16, tectorial membrane component): located in, ISS; ISO
- Strc (stereocilin): is active in, IBA | located in, IEA; ISO
- Ush1c (USH1 protein network component harmonin): is active in, IBA
- Espn (espin): is active in, IBA; ISO | located in, ISS; ISO
- Myo3b (myosin IIIB): is active in, IBA; ISO | located in, IEA; ISO
- Whrn (whirlin): is active in, IBA | located in, IDA PMID:23055499; IEA; ISO
- Myo3a (myosin IIIA): is active in, IBA; ISO | located in, IEA; ISO

Genes annotated directly: located in, IEA; ISO (5):
Cdc14a, Lhfpl5, Pkhd1l1, Tmc1, Tmc2

Genes annotated directly: located in, ISO (4):
Cdh23, Eps8, Eps8l2, Nherf1
